Organism: Saccharomyces cerevisiae
Source: TFLink, small-scale evidence

Targets (11):
- ACC1 (acetyl-CoA carboxylase ACC1): chromatin immunoprecipitation assay,reverse transcription pcr [GTRD,Yeastract]; PMID 27924024, 24170807, 27143390
- AHP1 (thioredoxin peroxidase AHP1): array technology/partial DNA sequence identification by hybridization,chromatin immunoprecipitation assay,reverse transcription pcr [GTRD,Yeastract]; PMID 24170807, 27924024, 16880382, 27143390
- COS8 (Cos8p): tag visualisation by enzyme assay [Yeastract]; PMID 12051917, 24170807
- ELP4 (Elongator subunit ELP4): reverse transcription pcr [Yeastract]; PMID 24170807, 27143390
- HAP1 (Hap1p): reverse transcription pcr [Yeastract]; PMID 24170807, 27143390
- NCE103 (carbonate dehydratase NCE103): array technology/partial DNA sequence identification by hybridization,chromatin immunoprecipitation assay,reverse transcription pcr [GTRD,Yeastract]; PMID 24170807, 27924024, 16880382, 27143390
- PHD1 (Phd1p): array technology/partial DNA sequence identification by hybridization,chromatin immunoprecipitation assay,reverse transcription pcr [GTRD,Yeastract]; PMID 20385592, 16880382, 27143390, 27924024, 24170807
- PYC1 (pyruvate carboxylase 1): array technology/partial DNA sequence identification by hybridization,chromatin immunoprecipitation assay,reverse transcription pcr [GTRD,Yeastract]; PMID 20385592, 16880382, 27143390, 27924024, 24170807
- ROX1 (Rox1p): chromatin immunoprecipitation assay,reverse transcription pcr [GTRD,Yeastract]; PMID 27924024, 24170807, 27143390
- RPS3 (40S ribosomal protein uS3 RPS3): array technology/partial DNA sequence identification by hybridization,chromatin immunoprecipitation assay,reverse transcription pcr [GTRD,Yeastract]; PMID 20385592, 27924024, 24170807, 27143390
- YAP6 (Yap6p): array technology/partial DNA sequence identification by hybridization,chromatin immunoprecipitation assay,reverse transcription pcr [GTRD,Yeastract]; PMID 20385592, 27924024, 24170807, 27143390

Transcription factor: CST6 (Cst6p)
